Organism: Mus musculus
Source: miEAA, GO Annotations indirect mature

microRNAs (3):
mmu-miR-26a-5p, mmu-miR-203-5p, mmu-miR-7b-5p

microRNA set: synaptic transmission, glycinergic (GO:0060012)
